# response to fibroblast growth factor

Organism: Sus scrofa
Source: Gene Ontology annotations
Aspect: biological process
Evidence codes: IEA electronic annotation

Any process that results in a change in state or activity of a cell or an organism (in terms of movement, secretion, enzyme production, gene expression, etc.) as a result of a fibroblast growth factor stimulus.

Genes annotated directly (1):
- NPR2 (natriuretic peptide receptor 2): involved in, IEA

Further genes annotated to more specific terms (41):
SHCBP1, FLRT3, FGF16, FLRT1, FGF2, FGF19, CHRD, FGF22, TRIM71, RAB14, FGF1, FGFRL1, CD44, FGF17, FGF10, CXCL8, FGFR1, FGF9, A0A286ZJU7, CCL2, IQGAP1, FGFR2, FGF7, FRS3, FGF6,
FGF3, FGFR4, HYAL2, FGF5, HYAL1, FGF23, PTPN11, FGF20, KL, CHURC1, DLL4, FGF18, FGF4, FGFR3, FLRT2, NDNF

Identifier: GO:0071774
Synonyms: response to FGF stimulus; response to fibroblast growth factor stimulus
Parent terms: is a response to growth factor
Child terms with annotated genes: cellular response to fibroblast growth factor stimulus (41)
